Organism: Danio rerio
Source: Alliance of Genome Resources disease annotations
Evidence codes: IEA electronic annotation

Associated genes (2):
- itm2bb (integral membrane protein 2Bb): implicated via orthology, IEA based on ITM2B (Hsa)
- itm2ba (integral membrane protein 2Ba): implicated via orthology, IEA based on ITM2B (Hsa)

Disease: ITM2B-related cerebral amyloid angiopathy 2
A cerebral amyloid angiopathy characterized by ataxia, intention tremor, psychosis and dementia that has material basis in an autosomal dominant mutation of the ITM2B gene on chromosome 13q14.2.
Identifier: DOID:0070030
Synonyms: ADAN AMYLOIDOSIS; cerebellar ataxia, cataract, deafness, and dementia or psychosis; familial Danish dementia; FDD; heredopathia ophthalmootoencephalica; HOOE
Parent terms: is a autosomal dominant disease; is a cerebellar ataxia; is a dementia; is a cataract; is a Deafness; is a cerebral amyloid angiopathy
